Organism: Homo sapiens
Source: Probes & Drugs

Targets (4):
- EP300 (EP300 lysine acetyltransferase): biochemical pActivity 6.18
- KAT2A (lysine acetyltransferase 2A): biochemical pActivity 5.89
- RTT109: biochemical pActivity 6.82
- STAT3 (signal transducer and activator of transcription 3): biochemical pActivity 4.7; cellular pActivity 4.28

Compound: C188
